Organism: Mus musculus
Source: Gene Ontology annotations
Aspect: molecular function
Evidence codes: IEA electronic annotation; ISO sequence orthology; ISS sequence or structural similarity

Genes annotated directly (1):
- Mfsd8 (major facilitator superfamily domain containing 8): enables, ISS; IEA; ISO

GO term: fluoride channel activity
Enables the energy-independent facilitated diffusion of a fluoride ion through a transmembrane aqueous pore or channel.
Identifier: GO:0062054
Parent terms: is a monoatomic anion channel activity; is a fluoride transmembrane transporter activity
